# Sciatic Nerve Injury

Organism: Homo sapiens
Source: miEAA, HMDD precursor

microRNAs (2):
hsa-mir-146b, hsa-mir-17
